# NuA4 histone acetyltransferase complex

Organism: Homo sapiens
Source: Harmonizome dataset GO Cellular Component Annotations 2023
Set type: cellular component
Association: gene-cellular component associations from curated gene annotations
Measurement: association by literature curation

A complex having histone acetylase activity on chromatin, as well as ATPase, DNA helicase and structural DNA binding activities. The complex is thought to be involved in double-strand DNA break repair. Subunits of the human complex include HTATIP/TIP60, TRRAP, RUVBL1, BUVBL2, beta-actin and BAF53/ACTL6A. In yeast, the complex has 13 subunits, including the catalytic subunit Esa1 (homologous to human Tip60). (Gene Ontology, GO_0035267)

Genes (30):
- POTEE (POTE ankyrin domain family member E)
- ACTL6A (actin like 6A)
- MEAF6 (MYST/Esa1 associated factor 6)
- POTEF (POTE ankyrin domain family member F)
- MSL3 (MSL complex subunit 3)
- BRD8 (bromodomain containing 8)
- DMAP1 (DNA methyltransferase 1 associated protein 1)
- EPC1 (enhancer of polycomb 1)
- RUVBL2 (RuvB like AAA ATPase 2)
- MSL3B (MSL complex subunit 3B)
- EP400 (E1A binding protein p400)
- ACTL6B (actin like 6B)
- EPC2 (enhancer of polycomb 2)
- YEATS2 (YEATS domain containing 2)
- MORF4L1 (mortality factor 4 like 1)
- TRRAP (transformation/transcription domain associated protein)
- VPS72 (vacuolar protein sorting 72 homolog)
- MRGBP (MRG domain binding protein)
- MORF4L2 (mortality factor 4 like 2)
- KAT5 (lysine acetyltransferase 5)
- ACTB (actin beta)
- MBTD1 (mbt domain containing 1)
- POTEJ (POTE ankyrin domain family member J)
- ING3 (inhibitor of growth family member 3)
- POTEKP (POTE ankyrin domain family member K, pseudogene)
- ACTL9 (actin like 9)
- RUVBL1 (RuvB like AAA ATPase 1)
- POTEI (POTE ankyrin domain family member I)
- ACTBL2 (actin beta like 2)
- YEATS4 (YEATS domain containing 4)

Link: http://amigo.geneontology.org/amigo/term/GO:0035267
